Set: PMC2662368__F2
Species: Homo sapiens
Database: Harmonizome dataset PFOCR Pathway Figure Associations 2023
Description: T cell differentiation proceeds along distinct pathways following antigen presentation by DCs (Pathway Figure Optical Character Recognition, )
Study: PMC2662368
Link: https://pfocr.wikipathways.org/figures/PMC2662368__F2.html
Set type: pathway

Genes (10):
AHR, CD4, FOXP3, GATA3, IFNG, IL10, IL21, STAT3, STAT4, STAT6
